Set: TCOF1
Species: Homo sapiens
Database: Enrichr library Transcription Factor PPIs
Set type: proteins that physically interact with the named protein or belong to its complex

Genes (44):
- ECT2 (epithelial cell transforming 2)
- SRSF10 (serine and arginine rich splicing factor 10)
- TOP1 (DNA topoisomerase I)
- BECN1 (beclin 1)
- PCNA (proliferating cell nuclear antigen)
- GRK5 (G protein-coupled receptor kinase 5)
- SH3GLB1 (SH3 domain containing GRB2 like, endophilin B1)
- MAPK14 (mitogen-activated protein kinase 14)
- SIRT7 (sirtuin 7)
- CSNK1E (casein kinase 1 epsilon)
- ARRB2 (arrestin beta 2)
- TTC4 (tetratricopeptide repeat domain 4)
- GPN1 (GPN-loop GTPase 1)
- NPTX1 (neuronal pentraxin 1)
- S100A16 (S100 calcium binding protein A16)
- MED19 (mediator complex subunit 19)
- OXCT1 (3-oxoacid CoA-transferase 1)
- SUMO2 (small ubiquitin like modifier 2)
- PNKP (polynucleotide kinase 3'-phosphatase)
- ARRB1 (arrestin beta 1)
- CSNK2A1 (casein kinase 2 alpha 1)
- SUMO1 (small ubiquitin like modifier 1)
- TM9SF1 (transmembrane 9 superfamily member 1)
- HPDL (4-hydroxyphenylpyruvate dioxygenase like)
- GSK3B (glycogen synthase kinase 3 beta)
- CSNK2A2 (casein kinase 2 alpha 2)
- NOP56 (NOP56 ribonucleoprotein)
- CDK1 (cyclin dependent kinase 1)
- SEPTIN11 (septin 11)
- USP44 (ubiquitin specific peptidase 44)
- UBTF (upstream binding transcription factor)
- POU5F1 (POU class 5 homeobox 1)
- PPT1 (palmitoyl-protein thioesterase 1)
- CAND1 (cullin associated and neddylation dissociated 1)
- WDR48 (WD repeat domain 48)
- SEC22B (SEC22 homolog B, vesicle trafficking protein)
- SLX4 (SLX4 structure-specific endonuclease subunit)
- ESR1 (estrogen receptor 1)
- CDK2 (cyclin dependent kinase 2)
- ESR2 (estrogen receptor 2)
- CDK9 (cyclin dependent kinase 9)
- TERF2 (telomeric repeat binding factor 2)
- NDUFV1 (NADH:ubiquinone oxidoreductase core subunit V1)
- UBC (ubiquitin C)
